Organism: Homo sapiens
Source: miEAA, GO Annotations indirect mature

microRNAs (242):
hsa-let-7b-5p, hsa-let-7e-5p, hsa-miR-1-3p, hsa-miR-103a-3p, hsa-miR-105-5p, hsa-miR-106b-5p, hsa-miR-107, hsa-miR-1207-3p, hsa-miR-124-3p, hsa-miR-1249-5p, hsa-miR-1253, hsa-miR-125a-5p, hsa-miR-1273h-5p, hsa-miR-128-3p, hsa-miR-1287-3p, hsa-miR-129-1-3p, hsa-miR-129-2-3p, hsa-miR-1301-5p, hsa-miR-130b-5p, hsa-miR-1321, hsa-miR-134-5p, hsa-miR-137-3p, hsa-miR-1469, hsa-miR-149-3p, hsa-miR-155-5p,
hsa-miR-15a-5p, hsa-miR-15b-5p, hsa-miR-16-5p, hsa-miR-17-5p, hsa-miR-1827, hsa-miR-184, hsa-miR-186-5p, hsa-miR-1915-3p, hsa-miR-192-5p, hsa-miR-193b-3p, hsa-miR-194-5p, hsa-miR-195-5p, hsa-miR-200b-3p, hsa-miR-200c-3p, hsa-miR-203a-3p, hsa-miR-20a-5p, hsa-miR-20b-5p, hsa-miR-212-3p, hsa-miR-212-5p, hsa-miR-215-5p, hsa-miR-218-5p, hsa-miR-219b-3p, hsa-miR-221-3p, hsa-miR-224-5p, hsa-miR-23b-3p,
hsa-miR-24-3p, hsa-miR-27a-3p, hsa-miR-27b-3p, hsa-miR-298, hsa-miR-302a-3p, hsa-miR-302b-3p, hsa-miR-302c-3p, hsa-miR-302d-3p, hsa-miR-302e, hsa-miR-302f, hsa-miR-3065-3p, hsa-miR-30a-5p, hsa-miR-30b-3p, hsa-miR-30b-5p, hsa-miR-30c-1-3p, hsa-miR-30c-2-3p, hsa-miR-30c-5p, hsa-miR-30d-5p, hsa-miR-30e-5p, hsa-miR-3120-3p, hsa-miR-3122, hsa-miR-3133, hsa-miR-3135a, hsa-miR-3160-3p, hsa-miR-3163,
hsa-miR-3165, hsa-miR-3173-3p, hsa-miR-3202, hsa-miR-324-3p, hsa-miR-335-5p, hsa-miR-340-3p, hsa-miR-345-3p, hsa-miR-34a-5p, hsa-miR-34c-5p, hsa-miR-3613-3p, hsa-miR-3622a-3p, hsa-miR-3622b-3p, hsa-miR-3665, hsa-miR-3689a-3p, hsa-miR-3689b-3p, hsa-miR-3689c, hsa-miR-369-3p, hsa-miR-372-3p, hsa-miR-373-3p, hsa-miR-379-3p, hsa-miR-383-3p, hsa-miR-3913-5p, hsa-miR-3925-5p, hsa-miR-3929, hsa-miR-411-3p,
hsa-miR-424-5p, hsa-miR-4270, hsa-miR-429, hsa-miR-4293, hsa-miR-4307, hsa-miR-4311, hsa-miR-4323, hsa-miR-4329, hsa-miR-4433a-3p, hsa-miR-4433b-5p, hsa-miR-4434, hsa-miR-4441, hsa-miR-4446-3p, hsa-miR-4478, hsa-miR-4487, hsa-miR-450a-1-3p, hsa-miR-4510, hsa-miR-4516, hsa-miR-4632-3p, hsa-miR-4646-3p, hsa-miR-4649-3p, hsa-miR-4675, hsa-miR-4684-5p, hsa-miR-4687-5p, hsa-miR-4698,
hsa-miR-4728-5p, hsa-miR-4731-3p, hsa-miR-4736, hsa-miR-4739, hsa-miR-4741, hsa-miR-4747-5p, hsa-miR-4756-5p, hsa-miR-4766-5p, hsa-miR-4768-3p, hsa-miR-4773, hsa-miR-4786-5p, hsa-miR-4793-3p, hsa-miR-4799-5p, hsa-miR-4801, hsa-miR-485-5p, hsa-miR-497-5p, hsa-miR-500a-3p, hsa-miR-5196-5p, hsa-miR-519a-3p, hsa-miR-519b-3p, hsa-miR-519c-3p, hsa-miR-519d-3p, hsa-miR-520a-3p, hsa-miR-520b-3p, hsa-miR-520c-3p,
hsa-miR-520d-3p, hsa-miR-520e-3p, hsa-miR-520f-5p, hsa-miR-544a, hsa-miR-544b, hsa-miR-548ac, hsa-miR-548ae-3p, hsa-miR-548ah-3p, hsa-miR-548aj-3p, hsa-miR-548am-3p, hsa-miR-548aq-3p, hsa-miR-548bb-3p, hsa-miR-548c-3p, hsa-miR-548d-3p, hsa-miR-548e-5p, hsa-miR-548h-3p, hsa-miR-548j-3p, hsa-miR-548x-3p, hsa-miR-548z, hsa-miR-558, hsa-miR-5582-3p, hsa-miR-5692a, hsa-miR-5692b, hsa-miR-5692c, hsa-miR-5694,
hsa-miR-5700, hsa-miR-5703, hsa-miR-580-3p, hsa-miR-595, hsa-miR-6127, hsa-miR-6129, hsa-miR-6130, hsa-miR-6133, hsa-miR-615-3p, hsa-miR-625-3p, hsa-miR-636, hsa-miR-648, hsa-miR-6502-3p, hsa-miR-6502-5p, hsa-miR-6512-5p, hsa-miR-6513-5p, hsa-miR-658, hsa-miR-665, hsa-miR-668-3p, hsa-miR-6746-5p, hsa-miR-6754-5p, hsa-miR-6760-5p, hsa-miR-6764-5p, hsa-miR-6765-3p, hsa-miR-6770-5p,
hsa-miR-6771-3p, hsa-miR-6779-3p, hsa-miR-6779-5p, hsa-miR-6780a-5p, hsa-miR-6785-5p, hsa-miR-6787-3p, hsa-miR-6788-5p, hsa-miR-6797-5p, hsa-miR-6799-5p, hsa-miR-6808-5p, hsa-miR-6827-3p, hsa-miR-6838-5p, hsa-miR-6840-3p, hsa-miR-6849-3p, hsa-miR-6857-3p, hsa-miR-6878-5p, hsa-miR-6883-5p, hsa-miR-6884-5p, hsa-miR-6890-3p, hsa-miR-6891-5p, hsa-miR-6893-5p, hsa-miR-7106-5p, hsa-miR-7113-5p, hsa-miR-7154-3p, hsa-miR-7160-5p,
hsa-miR-7162-3p, hsa-miR-744-5p, hsa-miR-769-5p, hsa-miR-7703, hsa-miR-7846-3p, hsa-miR-7976, hsa-miR-802, hsa-miR-8063, hsa-miR-8084, hsa-miR-887-5p, hsa-miR-9-5p, hsa-miR-922, hsa-miR-93-5p, hsa-miR-940, hsa-miR-944, hsa-miR-9500, hsa-miR-96-3p

microRNA set: protein localization to cell-cell junction (GO:0150105)
